microRNA set: positive regulation of thyroid hormone mediated signaling pathway (GO:0002157)
Species: Rattus norvegicus
Database: miEAA, GO Annotations indirect mature

microRNAs (2):
- rno-miR-27b-3p
- rno-miR-27a-3p
